# PMC4954754-elife-15550-fig3-figsupp1-data1.xlsx-HSF1 Genes-Unnamed 12 HSF1

Organism: Homo sapiens
Source: Enrichr library Rummagene transcription factors
Set type: gene sets mined from supplementary tables of open-access papers
Resource: https://rummagene.com/

Genes (989):
DUSP16, ENO2, CDC25A, ALDH2, UTP14A, BPHL, PNP, SMPD1, TMEM50B, SDSL, ZBTB2, ZCCHC18, JMJD6, ZBTB24, SIRPA, XPO6, RABGGTB, ACTG1, NES, PHLPP2, CCND1, TMEM37, BCAP31, PDIA3, TPBG,
UBL5, SPR, DHX33, RSL24D1, SNW1, HSPA12A, TIMP3, SERPINH1, RAB39A, NOLC1, NDRG1, PDIA4, EIF3J, TCF25, YIPF1, SURF6, TNFRSF10D, OGFOD1, CNTN1, ODC1, CHSY1, WDR43, MLKL, ASB7, PLOD3,
GSPT1, BCL7A, FOXA1, GGA2, WDR77, FMR1, MTCH1, RPL7L1, GART, HSPA9, HEBP1, NUDC, HYOU1, EXOSC2, CMTM4, PRKD1, TDRP, H4C4, THUMPD3, SLC12A7, PSME3, SHPRH, STC2, ORC6, ACTRT3,
PABPC3, DPYSL2, SRPRB, NGRN, NAT10, ANP32CP, UCHL1, ZNF711, TP53BP1, DDX19A, KDSR, KCTD10, BEX4, TOM1L2, PPP2CA, UBE2NL, APOBEC3H, AGBL5, SLC35B2, RBM47, PNO1, SPA17, SP2, SRSF3, TIMP2,
CKS1B, URB2, SLC7A11, STK35, SPINDOC, HNRNPA3, RAI2, PTP4A2, MRPS35, TCTN1, ARPC1A, TCEAL9, SEMA6A, RAI14, DDAH2, EIF2S3B, TSEN2, SPIN4, PGRMC2, SH2D4A, TMED7, BMI1, ATPAF2, ARL4C, IDH2,
RUNX1T1, TRIB2, WASF3, HSPE1, NAA20, GLUL, FBLN5, UPRT, NOP16, GPHRB, RFPL4AL1, GPBP1, DDX23, CNBP, IER5, FAM216A, CEP83, GADD45B, PWP2, LRRC59, CANX, SLC22A17, YTHDF1, UBE2B, TERF1,
GATA6, WBP2, HOXA9, TIMCC, FXR1, WASF2, ZFYVE9, KCTD15, H4C8, TRIM26, CDCA4, APOBEC3B, TSPYL4, PGAM1, ATRNL1, AK4P3, PPRC1, TAP2, YPEL3, WWC1, EDEM2, DDIT4, PIP5K1A, SLC12A2, PPID,
HBA2, BPNT2, FHL1, INTS10, ANAPC16, RUMY4, CRELD2, EGFL8, MKNK1, GLA, BUB3, KIF26A, USP7, RBM12, BCOR, YARS1, XBP1, LAP3, FEN1, ASL, WRAP53, BTN2A3P, MTAP, MORF4L2, UBE2H,
RHPN2P1, XRCC1, RPS26P11, HMOX1, CCT4, MGST3, PISD, SLC1A4, MGAT5, SLC67A2, MSL2, DTX3, PVR, HSP90AB3P, TRO, CCDC127, EIF1AX, BAG5, KLHL25, DIAPH1, MAX, KLF9, NFX1, MYD88, RBM15B,
PDE9A, SKIDA1, TCP1, NOC2L, EFHD1, MAOA, PPA1, PPP1R15A, NSDHL, LATS1, HRAS, IPO7, HSBP1, PABPC1, YWHAG, TMEM43, SLC25A32, CHKA, RBBP7, KIF20A, PTP4A1, PLEKHA3, KRT18, PDPN, CASP7,
ZNF35, BMP2, TATDN2, MITD1, CDK3, TAF1D, PRPF38B, TEX10, PRDX1, MCU, MOSPD1, HTATIP2, IFI27L2, TSTD1, NIP7, HERPUD1, SURF4, LYRM4, KHDRBS1, DLC1, PDCD2, UBE2G2, AAMDC, BICD2, RGMB,
H4C15, SLC22A5, ULBP1, NT5C3A, JADE3, AATF, AP1S2, MICB, MESD, IFI27L1, H4C16, SOWAHC, GAS1, H4C9, ZCCHC12, RHPN2, BHLHE40, SF3A1, NME6, UPF3B, SEPHS2, CHRNA5, RFLNB, MGST1, MTPN,
HSPA1B, SFXN1, IER5L, ARHGEF7, H4C2, RSAD1, PSAT1, DEDD2, PCBD1, DDX3X, TTC13, ADAP2, VMP1, OTUD3, SCNM1, TGFBR3, RNF34, TSEN15, HSP90AB1, SEZ6L, H2AC4, PMVK, CSNK2A3, BTBD3, RPIA,
PM20D2, LRATD2, NADK, TMSB4X, SERBP1, SLFN11, ADM, TIMM9, TPT1P8, ZNF207, PTGES3, USP36, VKORC1L1, ELAVL1, CYP51A1, RPS6KB1, FDXR, MORC4, ERO1B, SOCS7, UBE2N, GFOD1, VMA21, CETN3, TBL2,
VGLL4, PPM1G, ARMCX5-GPRASP2, TMEM126A, CCND2, MORN4, EMC8, ATL3, CCNO, HSPH1, TNFRSF10C, ANXA2, TUBD1, OFD1, H4C14, HERC4, DNAJA1, H4C5, LONRF2, EXOSC3, GYG1, FOXF2, JAM3, BACE2, ALDH3A2,
RUVBL2, PHF20, MRPS6, RPF2, KCTD11, GRHL1, PICALM, CYB5D1, PTCD3, DNAJB4, ALDH1A2, RTN1, RFTN1, NASP, YBEY, ECE2, PEX5, PAX6, PAGR1, SEH1L, PAQR6, BST2, CACYBP, CCHCR1, HSPA1A,
SULT1C2, EFEMP1, WDR54, SF3A3, SETSIP, SYAP1, PRSS16, CNOT11, EIF1AY, PGF, CDK12, RPUSD4, ANP32A, DNAJB9, MRPS27, POLR1C, CLK1, RHOB, FAM228B, STOX1, CCDC86, GSTZ1, UBXN8, MRPL30, PKIG,
FAM229B, PRDX6, H3C15, TCHH, TENT4A, ADGRG6, MRTO4, RRP1B, HIBCH, ATXN7L3B, HSPA13, UNC119B, FYN, IL17D, CENATAC, MAP3K3, SDK2, TMEM138, RPN1, CDV3, JSRP1, FKBP14, BAMBI, DFFA, OARD1,
RALGDS, SLC4A7, RIMOC1, SELENOW, SET, TACC3, GPHRA, UBC, HSPA8, HIKESHI, DNAJB2, CRYAB, LMAN1, CCNYL3, DERL3, CTPS2, MFAP3, NCBP2L, WNT5A, PIK3R3, FBF1, POLR3H, METTL8, CCS, CDC42EP1,
TNFRSF10A, MKNK2, YWHAB, CBR1, RNF8, PLD6, MAML1, ARIH2, PGK1, EFNB3, MARCKS, COMMD3-BMI1, BAG2, NAPG, SBNO1, GPATCH4, TMED7-TICAM2, PLAGL2, USP11, PTRH2, CLU, MLLT10, MRPS23, VDAC1, HCCS,
CREB3L4, NAA15, FBXO45, RBM38, COPS3, SMCR8, GNPNAT1, CCT3, H4C13, ALG2, CPSF7, ZFP36L2, ZNF511, DCAF17, LIG1, TSLIG3A, TNFRSF10B, PLIN3, MARCKSL1, HSP90AA1, COPS7B, CLCN5, SNRPA1, NIT1, FASTKD5,
STK24, H4C11, ZNF503, FZD8, DHCR7, BMP4, ST3GAL6, UTP15, TTLL4, SLIT2, SPTBN2, LMAN2L, CACFD1, HOXA10, HSPB8, IFT22, EPS15L1, CHERP, SLC1A5, GSR, SGSM3, ZFAND1, UBE2G1, IFI35, APOBEC3G,
SH3BGR, KLHL12, XPO5, TOMM20, TADA2B, OPTN, SARAF, ZFAND2A, PIBF1, TUBG1, ZCCHC14, GATAD2A, HBA1, RFPL4A, MPV17L2, POM121C, UBAC2, CAMKK2, SNX25, GRPEL2, TOR1AIP2, KANSL3, ICOSLG, MEX3D, H3C13,
RAB17, CYCS, TLE3, CDC37, EEF1E1, GPRASP2, ZBTB18, PPIF, BEX1, HOXB3, CCND3, SLC35F2, PHYH, CAMK2G, SLC38A1, MRPS30, UTP14C, MTMR4, RALBP1, KPNA6, PPIC, NUCLEOLIN, PTGFRN, DNAJB11, PGAM4,
ESYT1, SYNCRIP, LINGO1, NCBP2, ABCB1, ADO, OSBPL1A, NUAK1, CCNYL1, KCTD12, NFKB2, SLC7A1, HNRNPR, TMEM126B, NOB1, ZNF275, TSEN34, GOT2, POLR1D, CCDC137, HINT2, NDUFA7, DDX28, COL1A1, PITX2,
HUNK, COL6A1, LDHA, TP53INP1, SQOR, HUS1, MBNL2, NR2F2, SUOX, MICA, CCN1, TRIM25, ZSWIM7, RUMY3, RAB29, EIF2S3, EAF1, H4C3, HSPA1L, ARF6, VPS29, SMARCC1, TMEM132A, MSX1, LYAR,
MRM2, ENGASE, RDH10, PSEN1, SERP1, CHORDC1, ACTA2, RCC1, PNPO, SMARCA1, ARHGAP22, DOLK, POLR1G, SLC23A2, ABCF2, HYPK, ANAPC7, ATP6V0E2, FAM53C, RFPL2, RC3H1, CALB1, MKKS, EPHX1, HSPD1,
ZNF770, STAT2, ABCC5, RELA, GALNT3, TMED2, S100A10, TFAP2A, KLHL42, COX20, HK2, CA12, H4C12, DNMT3B, MAP4K1, MAPK1IP1L, EGLN1, PMP22, SQSTM1, LARP1B, JPT1, GINS3, ZNF317, TRMT10C, PAFAH1B2,
MBOAT7, RNASEH2A, SOD1, NEO1, MRPL18, RRS1, RDH14, CDK18, TUB, AIF1L, ZDHHC7, H4C6, RNF43, MLLT11, ATP2A2, ELOVL5, WDR82, MSRB2, ISCA1, G3BP2, FBXL14, CA2, HSP90B2P, APP, NXT1,
HSP90AA4P, NCBP3, ST13P4, CAP2, SCO1, CCNYL2, GLDC, RPS26, B3GLCT, CYP39A1, CENPO, FAM174A, FKBP4, ANXA2P2, CNN2, IFI27, TBX3, MMGT1, SRP14, BTG1, GLB1L3, NEIL2, PLOD1, BFSP1, PHF8,
ST13, SPIRE1, APOBEC3D, GAMT, CDKN2C, NUDT19, UBAP2, RSL1D1, LGALS1, TENT4B, MCOLN3, SUGT1, DTNA, DYNLL1, TTF2, FHL2, ALDH1B1, ABCF2-H2BK1, RUMY2, TNFRSF11A, UTP11, ELK4, CSNK2A1, TMEM97, POU3F2,
AUTS2, FOXQ1, LRRC8B, NOTCH1, FTL, ANAPC13, ZNF398, MERTK, OSTM1, TRMT10B, UBAP2L, TNRC6C, NPY, RFWD3, BRD7, RFPL1, AAR2, SSR3, HSPB9, ATXN1L, THYN1, PPM1N, PRKCSH, DPH5, ZIC2,
PDE12, MIEF1, ITGB3BP, ZBED4, CCT7, ZP3, TAF5L, AK4, POLR3G, RHBDD2, TPP1, HSPA5, TARS3, P4HB, CCDC117, ZNF281, SNX5, HHEX, DCAF12, SH3KBP1, H1-3, PTPRS, MBOAT2, MRRF, TMPO,
PDE6D, CPSF6, SMPD4, CYTH2, PRPS2, MUTYH, KDM2B, PPFIA3, AKAP1, FXYD6, CHMP2A, IMMP2L, PDCD7, NUCB1, SLC6A6, RPN2, BTN2A1, SLC16A2, MIF4GD, TRIP13, UNKL, H4C1, BLOC1S1, ULBP2, PARP12,
P4HA2, CACUL1, PDZRN3, SMARCA2, H3C14, USP30, POM121B, KPNB1, HNRNPDL, SH3GL3, PI4K2B, APOBEC3F, BAG3, FADS1, MYH14, DENND6A, SOX4, PRMT2, DBP, BYSL, GPBP1L1, AMOT, SOX2, HSPB1, SLC25A19,
MTHFD2, ODR4, RFPL3, PGGHG, SNX3, ACTR3B, AHSA1, DNAJB6, RCL1, UBN1, ANXA1, TRUB2, HAUS2, IMP4, NLE1, BID, FRAT2, POLR3K, TRIML2, CCNA2, ETF1, FXYD6P3, MANF, UGDH, ATP9A,
UBE3D, FAM171A1, MCM4, ADCY7, SLFN13, H2AC8, HSPA4L, DNAJB1, SLC39A14, DUSP1, LARP1, UBIAD1, CIAO1, KATNAL2, SLC33A1, MICAL1, ECH1, NDUFAF4, ZC3H15, UCK2, C1D, SORD, COA7, JOSD1, WTAP,
IGF1R, ENOPH1, FAM149A, ABHD16B, DRG1, UQCRFS1P1, ARMC9, TPT1, BTN2A2, FOXO3, ST13P5, ADCK2, MSL3, GCLM, HHAT, APH1B, TC2N, TUT1, ABRACL, SEC11A, TXN, TXNRD1, DNAJC3, TFAM, POLR3E,
ATP1B1, NPTX1, MTCL1, CDKN1A, PGRMC1, NR1D2, TRIB1, HOXB9, DCUN1D5, IMMP1L, HSP90B1, LRRC42, PRELID3B, PDLIM1, UQCRFS1, ITPKC, LRRC20, BEX2, SLC37A3, TMEM248, KLHL21, UFM1, RCN1, RIOK1, TEX261,
POM121, RUMY1, ORC2, AMIGO2, ARG2, BLVRB, SRRD, NSUN4, RRM2, MRPL50, ULBP3, RNF214, CRIP2, ETS2

Study: PMC4954754
